pseudohypoparathyroidism
Caenorhabditis elegans, Alliance of Genome Resources disease annotations

A metal metabolism disorder that is characterized by end-organ resistance to parathyroid hormone and/or a constellation of symptoms collectively termed Albright’s hereditary osteodystrophy, which include shortening and widening of long bones located in the hand or located in the foot along with short stature, obesity, and rounded face.

Identifier: DOID:4184
Synonyms: PHP
Parent terms: is a calcium metabolism disease; is a metal metabolism disorder; is a Metabolic Bone Diseases
Child terms with annotated genes: pseudohypoparathyroidism type 1C (1); pseudohypoparathyroidism type 1A (1); pseudohypoparathyroidism type 1B (2); pseudopseudohypoparathyroidism (1)
Evidence codes: IEA electronic annotation

Associated genes (1):
- gsa-1 (Guanine nucleotide-binding protein G(s) subunit alpha): implicated via orthology, IEA based on GNAS (Hsa), Gnas (Mmu)

Further genes annotated to more specific terms (1):
syx-16
